Organism: Homo sapiens
Source: GenCC gene-disease validity submissions

Genes (1):
- ALPL (alkaline phosphatase, biomineralization associated): strong (autosomal recessive, Labcorp Genetics (formerly Invitae)) PMID:251350 PMID:1409720; supportive (autosomal recessive, Orphanet) PMID:10737975 PMID:17916236

Disease: infantile hypophosphatasia
Identifier: MONDO:0009427
